epilepsy (part 2 of 2)
Mus musculus, Rat Genome Database disease ontology annotations

A brain disease that is characterized by the occurrance of at least two unprovoked seizures resulting from a persistent epileptogenic abnormality of the brain that is able to spontaneously generate paroxysmal activity and typically manifested by sudden brief episodes of altered or diminished consciousness, involuntary movements, or convulsions.

Identifier: DOID:1826
Synonyms: aura; auras; awakening epilepsy; convulsions; cryptogenic epilepsies; cryptogenic epilepsy
Parent terms: is a brain disease
Child terms with annotated genes: Borjeson-Forssman-Lehmann syndrome (1); electroclinical syndrome (466); Baraitser-Winter syndrome (2); salt and pepper syndrome (7); Pitt-Hopkins syndrome (4); MEHMO syndrome (1); syndromic X-linked intellectual disability Hedera type (2); Christianson syndrome (9); autosomal dominant intellectual developmental disorder 60 with seizures (2); neurodevelopmental disorder with hypotonia, stereotypic hand movements, and impaired language (2); stress-induced childhood-onset neurodegeneration with variable ataxia and seizures (1); neurodevelopmental disorder with language delay and seizures (1); polyhydramnios, megalencephaly, and symptomatic epilepsy (1); neurodevelopmental disorder with hypotonia and speech delay (1); neurodevelopmental disorder with hypotonia, language delay, and skeletal defects with or without seizures (2); Halperin-Birk syndrome (1); neurodevelopmental disorder with seizures and gingival overgrowth (1); neurodevelopmental disorder with seizures, hypotonia, and variable spasticity (1); cerebellar atrophy, developmental delay, and seizures (1); cerebellar atrophy with seizures and variable developmental delay (2); neurodevelopmental disorder with ataxia and brain abnormalities (1); neurodevelopmental disorder with seizures and joint laxity (1); microcephaly, epilepsy, and diabetes syndrome (3); autosomal recessive spinocerebellar ataxia 12 (1); developmental delay and seizures with or without movement abnormalities (2); microcephaly, growth deficiency, seizures, and brain malformations (1); complex cortical dysplasia with other brain malformations 15 (1); neurodevelopmental disorder with regression, abnormal movements, loss of speech, and seizures (1); intellectual developmental disorder with autistic features and language delay, with or without seizures (1); branched-chain keto acid dehydrogenase kinase deficiency (1); pyridoxamine 5'-phosphate oxidase deficiency (1); Kohlschutter-Tonz syndrome (1); KINSSHIP syndrome (1); visual epilepsy (172); status epilepticus (212); generalized epilepsy (278); focal epilepsy (245); NEURODEVELOPMENTAL DISORDER WITH MICROCEPHALY, SEIZURES, AND NEONATAL CHOLESTASIS (1); Neurodevelopmental Disorder with Seizures and Speech and Walking Impairment (1); Intellectual Developmental Disorder with Dysmorphic Facies, Seizures, and Distal Limb Anomalies (1); Neurodevelopmental Disorder with Microcephaly, Epilepsy, and Hypomyelination (1); Hyperglycinemia, Lactic Acidosis, and Seizures (1); Intellectual Developmental Disorder with Seizures and Language Delay (1); Neurodevelopmental Disorder with Seizures and Brain Abnormalities (1); Wittwer Syndrome (2); NEURODEVELOPMENTAL DISORDER WITH ABSENT LANGUAGE AND VARIABLE SEIZURES (1); Neurodevelopmental Disorder with Seizures and Nonepileptic Hyperkinetic Movements (1); NEURODEVELOPMENTAL DISORDER WITH NONSPECIFIC BRAIN ABNORMALITIES AND WITH OR WITHOUT SEIZURES (2); ONYCHODYSTROPHY, OSTEODYSTROPHY, IMPAIRED INTELLECTUAL DEVELOPMENT, AND SEIZURES SYNDROME (1); Stomatin-Deficient Cryohydrocytosis with Mental Retardation, Seizures, Cataracts, and Massive Hepatosplenomegaly (1); POIRIER-BIENVENU NEURODEVELOPMENTAL SYNDROME (2); Progressive Microcephaly with Seizures and Cerebral and Cerebellar Atrophy (1); HYPOMAGNESEMIA, SEIZURES, AND INTELLECTUAL DISABILITY (2); NEURODEVELOPMENTAL DISORDER WITH SEIZURES, SPASTICITY, AND COMPLETE OR PARTIAL AGENESIS OF THE CORPUS CALLOSUM (1); NEURODEVELOPMENTAL DISORDER WITH DYSTONIA AND SEIZURES (1); Myopathy, Epilepsy, and Progressive Cerebral Atrophy (1); NEURODEVELOPMENTAL DISORDER WITH HYPERKINETIC MOVEMENTS, SEIZURES, AND STRUCTURAL BRAIN ABNORMALITIES (1); Alcohol Withdrawal Seizures (6); Neurodevelopmental Disorder with Epilepsy, Cataracts, Feeding Difficulties, and Delayed Brain Myelination (1); neurodevelopmental disorder with hearing loss, seizures, and brain abnormalities (1)
Further genes annotated only to more specific terms: 608
Evidence codes: EXP inferred from experiment; IAGP association of genotype and phenotype; IMP mutant phenotype; ISO sequence orthology

Genes annotated directly, continued:
- Clcn5: ISO from ClinVar PMID:25741868
- Des: ISO from ClinVar PMID:17325244
- Pnpo: ISO from ClinVar PMID:15772097
- Hivep2 (human immunodeficiency virus type I enhancer binding protein 2): ISO from ClinVar PMID:25741868
- Agrn: ISO from ClinVar PMID:25741868
- Alg14: ISO from ClinVar PMID:25741868
- Kcnj10: ISO from ClinVar PMID:19289823; ISO from ClinVar PMID:21458570; ISO from ClinVar PMID:24378235
- L2hgdh: ISO from CTD PMID:15385440; ISO from ClinVar PMID:16134148
- Nr4a2: ISO from ClinVar; ISO PMID:9221923
- Pdcd10: ISO from ClinVar PMID:24689081
- Tubb3: ISO from ClinVar PMID:25741868
- Syn1: ISO from ClinVar PMID:25741868
- Atp7a: ISO from ClinVar PMID:18414213
- Emc1: ISO from ClinVar PMID:25741868
- Gabra2: ISO from ClinVar PMID:25741868
- Rars1: ISO from ClinVar PMID:24777941
- Arhgef9: ISO from ClinVar PMID:25741868
- Kif5b (kinesin family member 5B): ISO from ClinVar PMID:25741868
- Bbs7: ISO from ClinVar PMID:25741868
- Cacna1s: ISO from ClinVar PMID:25741868
- Stx7: ISO from ClinVar PMID:26395554
- Chrna2 (cholinergic receptor nicotinic alpha 2 subunit): ISO from ClinVar PMID:25741868
- Tmprss3: ISO from ClinVar PMID:11907649
- Slc6a1: ISO PMID:12196583; ISO from ClinVar PMID:22495306; ISO from ClinVar PMID:25741868; 1 more
- Acox1: ISO from ClinVar PMID:25741868
- Eif4a2: ISO from ClinVar; ISO from ClinVar PMID:36528028
- Pla2g6 (phospholipase A2, group VI): ISO from ClinVar PMID:16783378
- Pawr: ISO PMID:10349840
- Chd8: ISO from ClinVar PMID:22495309
- Hbb-b1: ISO from ClinVar PMID:11830454
- Ddx3x (DEAD box helicase 3, X-linked): ISO from ClinVar PMID:22722829; ISO from CTD PMID:29942082
- Suox: ISO from ClinVar PMID:12368985
- Ndufs1: ISO from ClinVar PMID:25741868
- Cask: ISO from ClinVar PMID:18414213
- Apob (apolipoprotein B): ISO from ClinVar PMID:25741868
- Hsd17b10: ISO from ClinVar PMID:28492532
- Lonp1: ISO from ClinVar PMID:25741868
- Myh7: ISO from ClinVar PMID:10862102
- Slc35a2: ISO from ClinVar PMID:25741868
- Wdr81: ISO from ClinVar PMID:21885617
- Prickle1: ISO from ClinVar PMID:18414213; ISO from ClinVar PMID:25741868
- Tbx19: ISO from ClinVar PMID:25741868
- Coro1a: ISO from ClinVar PMID:28492532
- P2rx2: ISO from CTD PMID:12941474
- Gnai1: ISO from ClinVar PMID:25741868
- Gfap: ISO from ClinVar PMID:11138011; ISO from CTD PMID:21177194
- Arsa: ISO from ClinVar PMID:11777924
- Pdhb: ISO from ClinVar PMID:25741868
- Abcc8: ISO PMID:18021373; ISO from ClinVar PMID:25741868
- Ret: ISO from ClinVar PMID:24336963
- Npc1: ISO from ClinVar PMID:14970192; ISO from ClinVar PMID:28492532
- Ntrk2: IMP PMID:20445044; ISO from ClinVar; ISO from ClinVar PMID:25741868 | treatment, ISO PMID:29408225
- Pfas: ISO from ClinVar PMID:25741868
- Cyp21a1: ISO from ClinVar PMID:12213891
- Ep300: ISO from ClinVar PMID:25741868
- Opa1: ISO from ClinVar PMID:17722006
- Camk2d: ISO PMID:20638246
- Ilk: ISO from CTD PMID:20064661
- Ifih1: ISO from ClinVar PMID:25741868
- mt-Nd4: ISO from ClinVar PMID:25741868
- Aldh4a1: ISO from ClinVar PMID:25741868
- Telo2: ISO from ClinVar PMID:28492532
- Gbe1: ISO from ClinVar PMID:25741868
- mt-Tf: ISO from ClinVar PMID:20142618
- Trpv4: ISO from ClinVar PMID:15152081
- Astn2: ISO from ClinVar PMID:25741868
- Ccdc78 (coiled-coil domain containing 78): ISO from ClinVar PMID:28492532
- Adgrv1: ISO from ClinVar PMID:24033266
- Surf1: ISO from ClinVar PMID:25741868
- Grcc10: ISO from ClinVar PMID:21937992
- Gjb2: ISO from ClinVar PMID:10204859
- Chrnb1: ISO from ClinVar PMID:17576681
- Reln: ISO from ClinVar PMID:25741868; ISO from ClinVar PMID:28492532
- Nars2: ISO from ClinVar PMID:25741868
- Pak1: ISO from ClinVar PMID:25741868
- Lama2: ISO from ClinVar PMID:18700894
- Ctsa: ISO from ClinVar PMID:25741868
- Col2a1: ISO from ClinVar PMID:17078022
- Becn1: ISO PMID:20838925
- Plp1: ISO PMID:2479544; ISO PMID:434110
- Ppfia3: ISO from ClinVar PMID:25741868
- Pafah1b1: ISO from ClinVar PMID:10441340
- Macf1: ISO from ClinVar PMID:25741868
- Trp53rka: ISO from ClinVar PMID:25741868
- Ap4s1: ISO from ClinVar PMID:16199547
- Suclg2 (succinate-Coenzyme A ligase, GDP-forming, beta subunit): ISO from ClinVar PMID:28492532
- Gad1: ISO PMID:14620876
- Vps51 (VPS51 GARP complex subunit): ISO from ClinVar PMID:25741868
- Cep152: ISO from ClinVar PMID:21131973
- Ddc: ISO from ClinVar PMID:25001633
- Dctn2: ISO from ClinVar PMID:25741868
- Celsr1: ISO from ClinVar PMID:25741868
- Slc1a3: ISO from CTD PMID:19853022
- Clcn1: ISO from ClinVar PMID:23152584
- Dhx37: ISO from ClinVar PMID:28492532
- Nf1 (neurofibromin 1): ISO from ClinVar PMID:10336779
- Ino80: ISO from ClinVar PMID:25558065
- Col6a1: ISO from ClinVar PMID:20302629
- Trappc12: ISO from ClinVar PMID:25741868
- Pgap3: ISO from ClinVar PMID:24439110
- Rgs4: treatment, ISO PMID:28320185
- Fcgr3: susceptibility, ISO PMID:17596285
- Stambp: ISO from CTD PMID:23542699
- Pten: IMP PMID:11726926; ISO from ClinVar PMID:17167516
- Fto: ISO from ClinVar PMID:28492532
- Bckdk: ISO from ClinVar PMID:25741868
- Kcnd3 (potassium voltage-gated channel, Shal-related family, member 3): ISO from ClinVar PMID:25741868
- Kat6a: ISO from ClinVar PMID:25741868
- Coasy: ISO from ClinVar PMID:17576681
- Pdha1: ISO from ClinVar PMID:25741868
- Gria2: IMP PMID:7502080
- Gamt: ISO from ClinVar; ISO from ClinVar PMID:15108290
- Lztr1: ISO from ClinVar PMID:25741868
- Grm8: ISO PMID:17940877
- Rnaseh2a: ISO from ClinVar PMID:17846997
- Gmppb: ISO from ClinVar PMID:23768512
- Capn1: treatment, ISO PMID:25924429
- Wdr37: ISO from ClinVar; ISO from ClinVar PMID:25741868
- Vps13b: ISO from ClinVar PMID:12730828
- Hdac4: IMP PMID:19672313; ISO from ClinVar PMID:25741868
- Gli2: ISO from ClinVar PMID:25741868
- Foxred1: ISO from ClinVar PMID:20818383
- Wdr45: ISO from ClinVar PMID:23176820; ISO from CTD PMID:29942082
- Ppp2r5c: ISO from ClinVar PMID:25741868
- Adipoq (adiponectin, C1Q and collagen domain containing): IMP PMID:21976521
- Polr3a: ISO from ClinVar PMID:21855841
- Ank3: ISO from ClinVar PMID:25741868
- Ywhag: ISO from ClinVar PMID:25741868
- Chrnb2: ISO from ClinVar PMID:25741868
- Cacna2d2: IAGP from MouseDO; ISO from ClinVar PMID:25741868; ISO from ClinVar PMID:28492532
- Zfp469: ISO from ClinVar PMID:25741868
- Kansl1: ISO from ClinVar PMID:24056718
- Ass1: ISO from ClinVar PMID:12815590
- mt-Co2: ISO from ClinVar PMID:11579424
- Fgg: ISO from ClinVar PMID:18549327
- Ryr1: ISO from ClinVar PMID:11575529
- Dhx30: ISO from ClinVar PMID:25741868
- Ube2a: ISO from ClinVar PMID:25741868
- Adamts1: ISO PMID:12379262
- Rere: ISO from ClinVar PMID:25741868
- Shank1: ISO from ClinVar PMID:28492532
- Fcsk: ISO from ClinVar PMID:25741868
- Vars2: ISO from ClinVar PMID:12345
- Pigo: ISO from ClinVar PMID:25741868
- Phgdh: ISO from ClinVar PMID:14645240
- Kcnma1: ISO from ClinVar PMID:25741868
- Ppp5c: ISO from ClinVar PMID:35361529
- Sim1: ISO from ClinVar PMID:25741868
- Pprc1: ISO from ClinVar PMID:25741868
- Lmtk3: ISO from ClinVar PMID:25741868
- Qrich1: ISO from ClinVar PMID:25741868
- Trpm3: ISO from ClinVar PMID:25741868
- Cep290: ISO from ClinVar PMID:25741868
- Hcn2: ISO from ClinVar PMID:25741868
- Grin1: ISO from ClinVar PMID:24088041
- Nhej1: ISO from ClinVar PMID:28492532
- Trappc11: ISO from ClinVar PMID:25741868
- Tbl1xr1: ISO from ClinVar PMID:28492532
- Dnah14 (dynein, axonemal, heavy chain 14): ISO from ClinVar PMID:25741868
- Pmm2: ISO from ClinVar PMID:10386614
- Recql4: ISO from ClinVar PMID:12734318
- Clcn2: ISO from ClinVar PMID:17762171
- Naxe: ISO from ClinVar PMID:25741868
- Gls: ISO from ClinVar PMID:25741868
- Zfyve26: ISO from ClinVar PMID:18394578
- Tuba1a: ISO from ClinVar PMID:18414213
- Tubb4a: ISO from ClinVar PMID:22791712
- Glb1: ISO from ClinVar PMID:16314480
- Mipep: ISO from ClinVar PMID:25741868
- Acadm: ISO from ClinVar PMID:11346377
- Vamp2: ISO from ClinVar PMID:25741868
- Mybpc3: ISO from ClinVar PMID:12788380
- Hace1: ISO from ClinVar PMID:25741868
- Nf2: ISO from ClinVar PMID:12566519; ISO PMID:16468657
- Asic1: ISO from ClinVar PMID:25741868
- Kcna2: ISO from ClinVar PMID:2533790; ISO from ClinVar PMID:25741868
- Gnaq: ISO from ClinVar PMID:23656586
- Wac: ISO from ClinVar PMID:23033978
- Depdc5: ISO from ClinVar PMID:23542697
- Brat1: ISO from ClinVar PMID:22279524
- Pycr1: ISO from ClinVar PMID:19576563
- Atp6v1b2: IAGP from MouseDO; ISO from ClinVar PMID:25741868
- Slc13a5: ISO from ClinVar PMID:25741868
- Mapk10: ISO from ClinVar PMID:25741868
- Cog6 (component of oligomeric golgi complex 6): ISO from ClinVar PMID:26260076
- Syvn1 (synovial apoptosis inhibitor 1, synoviolin): ISO from ClinVar PMID:25741868
- Ndufa10: ISO from ClinVar PMID:25741868
- Slc39a13: ISO from ClinVar PMID:28492532
- Sin3a: ISO from ClinVar PMID:17576681
- Zmym2: ISO from ClinVar PMID:25741868
- Dmap1: ISO from ClinVar PMID:25741868
- Tacc1: ISO from ClinVar PMID:25741868
- Lmbrd1: ISO from ClinVar PMID:25047945
- Gpi1 (glucose-6-phosphate isomerase 1): ISO from ClinVar PMID:25741868
- Scn3a: ISO from ClinVar PMID:18242854
- Ap4e1: ISO from ClinVar PMID:25167861; ISO from ClinVar PMID:25741868
- Sp9: ISO from ClinVar PMID:25741868
- Sptbn1: ISO from ClinVar PMID:25741868
- Kcnb1: ISO from ClinVar PMID:1881453 | disease progression, IMP PMID:24494598 | susceptibility, ISO PMID:32954514
- Glul: ISO PMID:21935729
- Dars2: ISO from ClinVar PMID:17384640
- Col1a2: ISO from ClinVar PMID:11288717
- Adgrg1: ISO from ClinVar PMID:15044805
- 2700049A03Rik: ISO from ClinVar PMID:25741868
- Arid1a: ISO from ClinVar PMID:25741868
- Gabra1 (gamma-aminobutyric acid type A receptor subunit alpha 1): ISO from ClinVar PMID:24623842
- Ube3a (ubiquitin protein ligase E3A): ISO from ClinVar PMID:11748306; ISO from CTD PMID:15878204
- mt-Tl1: ISO from ClinVar PMID:10799437
- Med25: ISO from ClinVar PMID:25527630
- Sik1: ISO from ClinVar PMID:25741868
- Clcn3: ISO from ClinVar PMID:25741868
- Bid: treatment, ISO PMID:11493022
- Tnxb: ISO from ClinVar PMID:25741868
- Asah1: ISO from ClinVar PMID:25741868
- Col6a2: ISO from ClinVar PMID:17886299
- Sec24d: ISO from ClinVar PMID:25741868
- Kctd3: ISO from ClinVar PMID:25741868
- Penk: ISO PMID:7898641
- Tmc1: ISO from ClinVar PMID:24033266
- Psat1: ISO from ClinVar PMID:25741868
- Abca4: ISO from ClinVar PMID:10958761
- Abcg8: ISO from ClinVar PMID:11099417
- Hesx1: ISO from ClinVar PMID:25741868
- Chrm2: ISO from CTD PMID:18333967
- Tango2: ISO from ClinVar PMID:25741868
- Rogdi: ISO from ClinVar PMID:22424600
- Slc25a12: ISO from ClinVar PMID:17576681
- Fanci (Fanconi anemia, complementation group I): ISO from ClinVar PMID:15477547
- Kcnc2: ISO from ClinVar PMID:25741868 | susceptibility, IMP PMID:11124984
- Tsc1: ISO from ClinVar PMID:10227394; ISO from CTD PMID:12112044
- Cacna1a: IMP PMID:9060410; ISO from ClinVar PMID:10024348
- Dennd5a: ISO from ClinVar PMID:28492532
- Cacna2d1: ISO from ClinVar PMID:25741868
- Kcnq2: ISO from ClinVar PMID:11690625; ISO from CTD PMID:16464983
- Gtpbp3: ISO from ClinVar PMID:25741868
- Kmt2e (lysine (K)-specific methyltransferase 2E): ISO from ClinVar PMID:25741868
- Abi2: ISO from ClinVar PMID:25741868
- Tbx1: ISO from ClinVar PMID:26467025; ISO PMID:32110744
- Pigt: ISO from ClinVar PMID:25741868
- Piga: ISO from ClinVar PMID:25741868
- Setd5: ISO from ClinVar PMID:25741868
- Wdr62 (WD repeat domain 62): ISO from ClinVar PMID:28492532
- Msh6: ISO from ClinVar PMID:15483016
- Kcnq1: ISO from ClinVar PMID:10090529
- Htra1 (HtrA serine peptidase 1): ISO from ClinVar PMID:19387015
- Letm1: ISO from ClinVar PMID:25741868
- Epg5: ISO from ClinVar PMID:25741868
- Otc: ISO from ClinVar PMID:10799432
- Slc4a10: ISO from CTD PMID:18165320
- Tbck: ISO from ClinVar PMID:16199547
- Hibch: ISO from ClinVar PMID:17160907
- Cdk11b: ISO from ClinVar PMID:25741868
- Gabra5: ISO from ClinVar PMID:25741868
- Cacna1c: ISO from ClinVar PMID:25741868
- Ccnf: ISO from ClinVar PMID:22277662
- Msh2: ISO from ClinVar PMID:25741868
- Syt1: ISO from ClinVar PMID:15456828
- Sox11 (SRY (sex determining region Y)-box 11): ISO from ClinVar PMID:25741868
- Agbl2: ISO from ClinVar PMID:25741868
- Dhps: ISO from ClinVar PMID:25741868
- Tnk2: ISO from ClinVar PMID:23686771
- Cldn5: ISO from ClinVar PMID:25741868
- Tnf: ISO PMID:28303499
- Nexmif: ISO from ClinVar PMID:15466006; ISO from CTD PMID:29942082
- Bcs1l: ISO from ClinVar PMID:25741868
- Scn9a: ISO from ClinVar PMID:25741868
- Ppp2r1a: ISO from ClinVar PMID:25741868
- Gnb1: ISO from ClinVar PMID:19344873; ISO from ClinVar PMID:24033266
- Scn2a: ISO from ClinVar PMID:12620097; ISO from CTD PMID:16464983
- Kcnj1 (potassium inwardly-rectifying channel, subfamily J, member 1): ISO from ClinVar PMID:10611379
- Il1b: ISO PMID:28303499
- Spred1: ISO from ClinVar PMID:19920235
- Nr1i2: treatment, ISO PMID:28303499
- Msl3: ISO from ClinVar PMID:25741868
- Bbs12: ISO from ClinVar PMID:20827784
- Hcfc1: ISO from ClinVar PMID:24011988
- Daam1: ISO from ClinVar PMID:25741868
- Fkrp: ISO from ClinVar PMID:25741868
- Kcnh5: ISO from ClinVar PMID:28492532
- Cntn2: ISO from ClinVar PMID:17576681
- Spen: ISO from ClinVar PMID:25741868
- Rit1: ISO from ClinVar PMID:24033266
- Htr7: IMP PMID:17485199
- Pdyn: ISO PMID:7898641; ISO PMID:8528458
- Cc2d1a (coiled-coil and C2 domain containing 1A): ISO from ClinVar PMID:25741868
- Kdm3b (KDM3B lysine (K)-specific demethylase 3B): ISO from ClinVar PMID:25741868
- Col12a1: ISO from ClinVar PMID:16199547
- Lrsam1: ISO from ClinVar PMID:25741868
- Tbx2 (T-box 2): ISO from ClinVar PMID:25741868
- Polr3b: ISO from ClinVar PMID:25741868
- Utp20: ISO from ClinVar PMID:25741868
- Pik3r2: ISO from ClinVar PMID:16357568; ISO from ClinVar PMID:25741868
- Sirt1: ISO PMID:23644113
- Dpp6: ISO from ClinVar PMID:25741868
- Rps2: ISO from ClinVar PMID:28492532
- Kcnj11: ISO PMID:18021373
- Syngap1: ISO from CTD PMID:23708187; ISO from ClinVar PMID:25741868
- Cars2: ISO from ClinVar PMID:25741868
- Prss21: ISO from ClinVar PMID:28492532
- Vps33b: ISO from ClinVar PMID:15052268
- Rps6ka3: ISO from ClinVar PMID:25741868
- Cln6: ISO from ClinVar PMID:11727201; ISO from ClinVar PMID:19201763
- Dlat: ISO from ClinVar PMID:28492532
- Ivd: ISO from ClinVar PMID:16602101
- Fgfr3 (fibroblast growth factor receptor 3): ISO from ClinVar PMID:10053006; ISO from ClinVar PMID:10094188
- Rttn: ISO from ClinVar PMID:25741868
- Naxd: ISO from ClinVar PMID:25741868
- Otog: ISO from ClinVar PMID:10655058
- Acsl4: ISO from ClinVar PMID:11889465
- Gria3: ISO from ClinVar PMID:20716669
- Xpo1: ISO from ClinVar PMID:25741868
- Mboat7: ISO from ClinVar PMID:25741868
- Rac3: ISO from ClinVar PMID:25741868
- Zfx: ISO from ClinVar PMID:25741868
- Ryr3: ISO from ClinVar PMID:10664581
- Phkg2: ISO from ClinVar PMID:25741868
- Champ1: ISO from ClinVar PMID:25741868
- Slc5a6: ISO from ClinVar PMID:25741868
- Satb2: ISO from ClinVar PMID:17377962
- Vars1: ISO from ClinVar PMID:25741868
- Ptpn23: ISO from ClinVar PMID:28492532
- Cic: ISO from ClinVar; ISO from ClinVar PMID:25741868
- Nrxn1: ISO from ClinVar PMID:25741868
- Efhc1: ISO from ClinVar PMID:12439895; ISO from ClinVar PMID:15258581
- Fbn2 (fibrillin 2): ISO from ClinVar PMID:28492532
- Shank3: ISO from ClinVar PMID:23758743
- Pex26: ISO from ClinVar PMID:12851857
- Gm25541: ISO from ClinVar PMID:25741868
- Dmd: ISO from ClinVar PMID:25741868
- Dhx15: ISO from ClinVar PMID:25741868
- Kmt2c: ISO from ClinVar PMID:25741868
- Ppp1r3f: ISO from ClinVar PMID:25741868
- Atp8a2: ISO from ClinVar PMID:28492532
- Coq8a: ISO from ClinVar PMID:18414213
- Alg1: ISO from ClinVar PMID:17576681
- Phip: ISO from ClinVar PMID:25741868
- Ago4 (argonaute RISC catalytic subunit 4): ISO from ClinVar PMID:25741868
- Cpa6: ISO from ClinVar PMID:23105115
- Cdh15: ISO from ClinVar PMID:25741868
- Nmnat1: ISO from ClinVar PMID:24940029
- Shank2: ISO from ClinVar PMID:25741868
- Lmf1: ISO from ClinVar PMID:28492532
- Txnrd1 (thioredoxin reductase 1): ISO from CTD PMID:19499324
- Dnm1: ISO from ClinVar PMID:25262651; ISO from CTD PMID:29942082
- Med12: ISO from ClinVar PMID:25741868
- Slc12a5: IAGP from MouseDO; ISO from CTD PMID:12000122
- Ubr5: ISO from ClinVar PMID:23029623
- Arv1: ISO from ClinVar PMID:25741868
- Trappc9: ISO from ClinVar PMID:2000476
- Abcd4: ISO from ClinVar PMID:25741868
- Mgat2: ISO from ClinVar PMID:25741868
- mt-Te (tRNA glutamic acid, mitochondrial): ISO from ClinVar PMID:25741868
- Afg3l2: ISO from ClinVar PMID:25741868
- Cltc: ISO from ClinVar PMID:25741868
- Ercc2: ISO from ClinVar PMID:11335038
- Fmn2: ISO from ClinVar PMID:25741868
- Fahd1: ISO from ClinVar PMID:28492532
- Slc30a9: ISO from ClinVar PMID:25741868
- Mir125a: treatment, ISO PMID:31490757
- Gatm: ISO from ClinVar PMID:25741868
- Slc26a3: ISO from ClinVar PMID:25741868
- Upf3b: ISO from ClinVar PMID:16199547
- Abcb1b: ISO PMID:15380564
- Scn11a: ISO from ClinVar PMID:25741868
- Azgp1: ISO PMID:28576733
- Atad3a: ISO from ClinVar PMID:25741868
- Cnksr2: ISO from ClinVar PMID:25741868
- Mpv17: ISO from ClinVar PMID:23714749
- Trp63: ISO from ClinVar PMID:10535733
- Morc2a: ISO from ClinVar PMID:25741868
- Foxg1 (forkhead box G1): ISO from ClinVar PMID:19564653; ISO from CTD PMID:29942082
- Stxbp1: ISO from ClinVar PMID:18414213; ISO from ClinVar PMID:18469812; ISO from CTD PMID:29942082
- Scn8a: IAGP from MouseDO; ISO from ClinVar PMID:18414213; ISO from CTD PMID:23708187; 1 more
- Kif11 (kinesin family member 11): ISO from ClinVar PMID:25741868
- Kidins220: ISO from ClinVar PMID:25741868
- Cpap (centrosome assembly and centriole elongation protein): ISO from ClinVar PMID:15793586
- Myh6: ISO from ClinVar PMID:28492532
- Ptch1: ISO from ClinVar PMID:19557015
- Far1: ISO from ClinVar PMID:25741868
- Asxl1 (ASXL transcriptional regulator 1): ISO from ClinVar PMID:16412590
- Ap2s1: ISO from ClinVar PMID:25741868
- Csnk2b (casein kinase 2, beta polypeptide): ISO from ClinVar PMID:25741868
- Slco1a5: EXP from CTD PMID:19570321
- Frrs1l (ferric-chelate reductase 1 like): ISO from ClinVar PMID:23056405
- Fbxl4: ISO from ClinVar PMID:25741868
- Gk: ISO from ClinVar PMID:25741868
- Cplx1: IMP PMID:11163241
- Cacna1b: ISO from ClinVar PMID:25741868
- Ptchd1 (patched domain containing 1): ISO from ClinVar PMID:25741868
- Eef1a2: ISO from ClinVar PMID:25741868; ISO from ClinVar PMID:26633542; ISO from CTD PMID:29942082
- Cdhr1: ISO from ClinVar PMID:20087419
- Stx1b: ISO from ClinVar PMID:18691641; ISO from CTD PMID:25362483
- Ndufb3: ISO from ClinVar PMID:25741868
- Actl6b: ISO from ClinVar PMID:25741868
- Tyr: ISO from ClinVar PMID:16907708
- Nprl3: ISO from ClinVar PMID:17576681
- Ric1: ISO from ClinVar PMID:25741868
- Il21r (interleukin 21 receptor): ISO from ClinVar PMID:22235133
- Hexa: ISO from ClinVar PMID:10083731
- Ophn1: ISO from ClinVar PMID:25741868
- Flna: ISO from CTD PMID:11914408; ISO from ClinVar PMID:16299064; ISO PMID:18596546
- Kcnh1 (potassium voltage-gated channel, subfamily H (eag-related), member 1): ISO from ClinVar PMID:23020937; ISO from CTD PMID:25420144
- Hes1: treatment, ISO PMID:23928226
- Bcl2l2 (BCL2-like 2): ISO PMID:11403928
- Pura: ISO from ClinVar PMID:25439098; ISO from CTD PMID:29942082
- Lias: ISO from ClinVar PMID:25741868
- Gcdh: ISO from ClinVar PMID:25741868
- Cdh8 (cadherin 8): ISO from ClinVar PMID:25741868
- Bdnf: ISO from CTD PMID:15282290
- Nus1: ISO from ClinVar PMID:25741868
- Arhgef15: ISO from ClinVar PMID:28492532
- Apc2: ISO from ClinVar PMID:28492532
- Kdm4b: ISO from ClinVar PMID:33232677
- Pogz: ISO from ClinVar PMID:25741868
- Cacna1d: ISO from ClinVar PMID:25741868; ISO from ClinVar PMID:28492532
- Klhl7 (kelch-like 7): ISO from ClinVar PMID:27392078
- Cert1: ISO from ClinVar PMID:25741868; ISO from CTD PMID:29942082
- Iqsec2: ISO from ClinVar PMID:21686261; ISO from CTD PMID:29942082
- Gabra4: ISO from ClinVar PMID:25741868
- Rela: treatment, ISO PMID:28303499
- Rnaseh2b: ISO from ClinVar PMID:16845400
- Psph: ISO from ClinVar; ISO from ClinVar PMID:14673469
- Scn5a: ISO from ClinVar PMID:12106943
- Kdm5b (lysine demethylase 5B): ISO from ClinVar PMID:25741868
- Rft1: ISO from ClinVar PMID:25741868
- Slc22a5: ISO from ClinVar PMID:11001791
- Slc25a19: ISO from ClinVar PMID:25741868
- Nras: ISO from ClinVar PMID:25741868
- Gfer: ISO from ClinVar PMID:25741868; ISO from ClinVar PMID:28492532
- Donson: ISO from ClinVar PMID:25741868
- Raf1: ISO from ClinVar PMID:28492532
- Lgi1: ISO from ClinVar PMID:11810107; ISO from ClinVar PMID:21504429; ISO PMID:22589250
- Crat: ISO from ClinVar PMID:28492532
- Unc80: ISO from ClinVar PMID:25741868
- Lama1: ISO from ClinVar PMID:25741868
- Mvk (mevalonate kinase): ISO from ClinVar PMID:20194276
- Glra1: ISO from ClinVar PMID:11389164
- Sptbn4: ISO from ClinVar PMID:25741868
- Ppia: ISO PMID:20626060
- Nsd1: ISO from ClinVar PMID:12464997
- Pex10: ISO from ClinVar PMID:25741868
- Grin2b: ISO from CTD PMID:16407536; ISO PMID:19154779; ISO from ClinVar PMID:25741868
- Chl1: ISO from ClinVar PMID:25741868
- Kcnq5: ISO from ClinVar PMID:25741868; ISO from ClinVar PMID:28492532
- Gapdh: ISO PMID:30143487
- Sdha: ISO from ClinVar PMID:20484225
- Chd5 (chromodomain helicase DNA binding protein 5): ISO from ClinVar PMID:25741868
- Dock7: ISO from ClinVar PMID:17576681; ISO from ClinVar PMID:25741868
- Cradd: ISO from ClinVar PMID:25741868
- Nav3: ISO from ClinVar PMID:25741868
- Unc50: ISO from ClinVar PMID:25741868
- Kcnd1: ISO from ClinVar PMID:25741868
- Dpagt1: ISO from ClinVar PMID:22742743
- Myt1l: ISO from ClinVar PMID:25741868
- Nod2: ISO from ClinVar PMID:11385576
- Pign: ISO from ClinVar PMID:16199547
- Rars2: ISO from ClinVar PMID:24047924
- Bmpr2: ISO from ClinVar PMID:18321866
- Arf3: ISO from ClinVar PMID:25741868
- Cyp27a1: ISO from ClinVar PMID:10775536
- Mmachc: ISO from ClinVar PMID:16311595
- Grik2: ISO from ClinVar PMID:25741868
- Aldh5a1: IAGP from MouseDO; ISO from ClinVar PMID:11243727
- Lrp2: ISO from ClinVar PMID:24406863
- Mcph1: ISO from ClinVar PMID:28492532
- Triobp: ISO from ClinVar PMID:24033266
- Ppp3ca: ISO from ClinVar PMID:25741868
- Mink1: ISO from ClinVar PMID:25741868
- Cacnb4: ISO from ClinVar PMID:25741868
- Slc9a6: ISO from ClinVar PMID:25741868
- Mef2c: ISO from ClinVar PMID:10715212; ISO from CTD PMID:20412115
- Adsl: ISO from ClinVar PMID:12368987
- Spast: ISO from ClinVar PMID:20932283

Genes annotated directly: IAGP from MouseDO (4):
Syn2, Scamp5, Cdyl, C1qa

Genes annotated directly: ISO from ClinVar (152):
mt-Atp6, Kcnd2, Myo5a, Lamc1, Cntn5, Syt12, Bod1, Porcn, Lgals9, Srebf2, Slc1a4, Naa15, G6pc1, Fam184a, Nars1, Slc6a2, Wasf1, Calhm6, Tmem203, Calhm4, Unc13b, Brpf1, Gabre, Rph3a, Tspoap1,
Pigl, Snf8, Fabp7, Stt3a, Myo6, Hsf2, Zfp292, Ice2, Myo9a, Pcx, Gopc, Map2, Slc9a1, Tmlhe, Prickle2, Fbxo28, Vrk2, Ubr4, Nlgn3, Sms, Tubb2a, Tanc2, Med13, Slc45a1, Satb1,
Herc2, Pik3ap1, Stpg3, Ctnnd2, Hecw2, Nsd2, Muc4, Lingo1, Tti2, Prr12, Set, Prps1, Gabbr2, Bfsp2, Mast4, Borcs5, Aars2, Scn7a, Nrxn3, Vgll2, Disp1, Basp1, Bcorl1, Shoc2, Nckap1,
Kcnt2, Cntn4, Abca13, Dip2b, Fgfr1, Chd3, Adra2b, Susd2, Dhx58, Dlg2, Ubn2, Srrm2, Nemf, Kcnn2, Mid1, Smarcb1, Kcnk3, Htr2c, Il1rapl1, Cdk16, Dnhd1, Matr3, Syncrip, Elp2, Brsk2,
Adcy2, Cep85l, Topors, Chd1, Kifbp, Abcc9, Ahdc1, Sema5a, Cdc42bpb, Fasn, Ints1, Aff2, Comt, Unc13a, Baz2b, Taf1, Paxx, Adar, Atp10b, Plxna1, Pdzd7, Son, Galc, Zbtb18, Kif22,
Ggcx, Rfx6, Mfn1, Dnah7b, Atxn2, Hmgcs2, Tbce, Ikzf1, Manba, Arfgef2, Sirt5, Csmd1, Hmgb1, Kcnh2, Mdga2, Cdk13, Nlgn2, Cdh4, Sh2d1a, Ctnnb1, Myh15, Kmt2b, Ank2, Jarid2, Tfe3,
Zfp711, Tmem63b
